Transcription factor: lin-39 (Homeobox protein lin-39)
Species: Caenorhabditis elegans
Database: TFLink, small- and large-scale evidence

Targets (1788):
aagr-3, aak-2, aakb-2, aakg-5, aars-1, aat-3, abcf-2, abcf-3, abhd-11.2, abhd-5.2, abtm-1, abts-1, abu-13, acc-4, acer-1, acin-1, acl-1, aco-2, acr-12, acr-14, acr-15, acr-9, acs-16, acs-19, acs-2,
acs-4, act-1, act-2, act-3, act-4, acy-1, acy-3, adh-1, adm-2, adpr-1, agl-1, ags-3, agt-2, ahcy-1, ahr-1, ahsa-1, ain-1, aip-1, aipl-1, ajm-1, aka-1, akir-1, akt-2, alg-1, alg-2,
alg-5, algn-10, algn-13, algn-14, algn-5, alh-1, alh-6, alh-8, alh-9, allo-1, aly-2, ama-1, anc-1, ani-1, anmt-2, anmt-3, ant-1.1, apa-2, apb-1, apm-3, aps-1, aps-2, aps-3, apt-9, aqp-2,
aqp-7, aqp-9, arf-5, arf-6, ari-1.4, arid-1, arl-8, arp-1, arp-11, arrd-18, arrd-19, arrd-22, arx-3, arx-7, asb-2, asd-1, asd-2, asg-2, ash-2, asic-2, asp-13, ast-1, atad-3, atat-2, atf-6,
atfs-1, atg-13, atg-16.1, atg-16.2, atg-18, atg-9, atg9, atgp-1, athp-1, atm-1, atp-1, atp-2, atp-3, atp-4, atp-5, attf-2, attf-3, atx-2, ave-1, baf-1, bag-1, bas-1, bath-36, bath-38, bath-40,
bath-42, bcl-7, ben-1, bet-2, bigr-1, bir-1, bli-6, bmy-1, bpl-1, bra-1, brc-1, bre-4, btbd-10, btf-1, bud-31, cab-1, calf-1, calm-1, calu-1, cam-1, cap-1, cap-2, capg-2, car-1, cas-1,
cash-1, casy-1, cat-1, cat-2, cav-2, cbp-1, ccar-1, ccch-3, ccdc-47, ccnk-1, cct-1, cct-2, cct-6, cct-7, cct-8, ccz-1, cdap-2, cdc-14, cdc-42, cdc-48.1, cdc-6, cdk-12, cdk-4, cdk-5, cdk-7,
cdk-9, cdka-1, cdkr-3, cdl-1, cdt-1, cebp-1, cebp-2, cec-5, ced-5, ced-7, ced-9, ceh-13, ceh-2, ceh-38, ceh-39, cel-1, cept-1, cept-2, cest-26, cest-5.1, cey-4, cfim-1, cgef-1, cgh-1, chaf-2,
chc-1, chch-3, chd-1, chd-3, chd-7, chin-1, chk-1, chmp-7, chst-1, chup-1, cic-1, cids-2, cit-1.1, cit-1.2, cJTB-like, ckb-4, cla-1, cle-1, clec-104, clec-53, clec-87, clec-90, clic-1, clp-10, clp-4,
clpp-1, cls-2, cls-3, clsp-1, clu-1, cmt-1, cnb-1, cnk-1, cnnm-3, cnt-1, coa-3, coa-5, coel-1, cogc-2, cogc-3, cogc-4, coh-1, col-157, col-185, col-2, col-38, col-55, col-61, col-63, col-68,
col-71, col-72, col-8, com-1, copa-1, copz-1, cor-1, cox-10, cox-14, cox-4, cox-5A, cox-5B, cox-6A, cox-6B, cox-6C, cpd-2, cpf-1, cpf-2, cpg-4, cpg-8, cpg-9, cpn-3, cpsf-1, cpt-2, cra-1,
crh-1, crh-2, cri-3, crml-1, crn-1, crt-1, csb-1, csc-1, csn-1, ctf-4, ctf-8, ctl-3, cts-1, ctsa-1.1, cua-1, cul-1, cul-3, cul-4, cup-14, cup-16, cup-2, cup-5, cwn-1, cyb-1, cyc-1,
cyc-2.1, cye-1, cyk-4, cyl-1, cyn-1, cyn-10, cyn-3, cyn-4, cyn-5, cyn-7, cyn-8, cyp-25A4, cytb-5.1, czw-1, dad-1, daf-1, daf-10, daf-16, daf-18, daf-3, daf-31, daf-41, dagl-2, dao-5, dbt-1,
dcap-1, dcn-1, ddo-2, ddp-1, ddx-15, ddx-17, denn-4, dhc-1, dhhc-1, dhhc-14, dhhc-4, dhhc-7, dhhc-9, dhs-11, dhs-25, dhs-30, dhs-8, din-1, dip-2, disl-2, div-1, dlc-1, dld-1, dli-1, dlk-1,
dlst-1, dmd-6, dna-2, dnc-1, dnc-2, dnc-4, dnj-1, dnj-10, dnj-11, dnj-12, dnj-13, dnj-14, dnj-16, dnj-19, dnj-22, dnj-23, dnj-28, dnj-29, dnj-5, dnj-8, dnj-9, dnsn-1, dot-1.1, dpm-3, dpy-22,
dpy-23, dpy-27, dpy-30, drap-1, dre-1, drh-1, drp-1, drr-2, dscc-1, dvc-1, dyb-1, dyf-3, dyn-1, eaf-1, ears-2, eas-1, eat-16, eat-17, eat-6, ech-2, ech-4, ech-5, edc-4, eef-1A.1, eef-1B.1,
eef-1B.2, eef-1G, eef-2, eel-1, efhd-1, efl-1, efr-3, egg-5, egl-21, egl-27, egl-30, egl-4, egl-44, egli-1, ego-2, egrh-2, ehbp-1, ehs-1, eif-1, eif-1.A, eif-2Bbeta, eif-2Bdelta, eif-2beta, eif-2Bgamma, eif-2gamma,
eif-3.B, eif-3.C, eif-3.D, eif-3.E, eif-3.G, eif-3.I, eif-3.J, eif-6, ekl-1, ekl-4, ekl-6, elb-1, elks-1, emb-1, emb-27, emb-4, emb-5, emr-1, emre-1, enpl-1, enri-1, ensa-1, ent-2, ent-6, enu-3.1,
eor-2, epc-1, epg-4, epg-6, epg-7, epg-8, epi-1, erfa-1, erfa-3, ergi-3, erh-1, erm-1, erp-44.1, ets-6, evl-14, evl-18, exos-4.1, exos-9, fahd-1, fan-1, farl-11, fars-1, fat-1, fau-1, fbxa-128,
fbxa-141, fbxa-153, fbxa-63, fbxa-90, fbxb-58, fbxb-72, fbxb-85, fbxc-23, fbxc-44, fce-2, fcho-1, fem-1, fem-2, fem-3, fib-1, fic-1, figl-1, fipp-1, fipr-17, fkb-1, fkb-2, fkb-6, FKBP-2, fkh-7, fkh-9,
flcn-1, fld-1, flh-2, flh-3, flp-23, fmil-1, frg-1, frm-10, fubl-1, fubl-2, fubl-3, fust-1, fzy-1, gab-1, gad-1, gakh-1, gar-3, gbb-1, gcc-1, gcn-1, gcn-2, gcy-28, gcy-33, gei-6, gei-8,
gem-1, gen-1, gex-3, gfat-1, gfi-3, gfm-1, git-1, glb-24, glb-3, glb-8, glit-1, glo-4, glr-6, gly-12, gly-13, gly-5, gly-9, gmeb-1, gmn-1, gmps-1, gna-1, gob-1, got-1.2, gpa-1, gpap-1,
gpb-2, gpc-2, gpcp-1, gpdh-2, gpi-1, gpx-5, grld-1, grp-1, gsa-1, gsp-2, gsr-1, gss-1, gst-27, gst-43, gstk-2, gsy-1, gtbp-1, gtf-2E2, gtsf-1, gyf-1, hach-1, haf-3, haf-6, har-1, hars-1,
hat-1, hcp-1, hcp-4, hcp-6, hda-11, hel-1, hex-3, hgap-1, hgap-2, hid-1, hif-1, hil-2, hil-3, hil-7, him-4, hinf-1, hint-3, his-1, his-2, his-24, his-3, his-4, his-48, his-72, hlh-1,
hlh-30, hmg-1.1, hmg-11, hmg-4, hmg-6, hmgr-1, hmgs-1, hot-6, hpk-1, hpo-18, hpo-35, hpo-9, hpr-17, hpr-9, hrpa-1, hrpf-1, hrpf-2, hrpk-1, hrpr-1, hrpu-1, hrpu-2, hsp-1, hsp-110, hsp-3, hsp-6,
hsp-60, hsp-90, hsr-9, hst-2, hst-6, htz-1, hum-2, hum-5, hxk-1, hxk-2, hxk-3, hyl-2, hyls-1, icd-1, icd-2, icmt-1, icp-1, ida-1, idha-1, idhb-1, ifb-1, ife-2, ife-3, ife-4, ifet-1,
iff-2, ifg-1, ift-43, ift-81, ify-1, igcm-4, ikb-1, ile-2, ilys-4, ima-1, ima-2, ima-3, imb-1, imb-2, imb-3, immt-1, imp-2, imp-3, imph-1, impt-1, ins-39, insc-1, ints-1, ints-11, ints-2,
ints-4, ints-5, ints-8, ints-9, ipla-2, ipla-6, ipla-7, irx-1, islo-1, isp-1, isw-1, isy-1, itsn-1, ivns-1, jhdm-1, jkk-1, jmjc-1, jmjd-1.2, jmjd-4, jph-1, jtr-1, kal-1, kbp-1, kbp-3, kbp-4,
kbp-5, kcc-2, kel-1, kel-3, kin-1, kin-20, kin-29, kin-3, kin-32, kin-4, klc-1, kle-2, klp-11, klp-18, klp-4, klp-7, knl-1, knl-2, knl-3, krr-1, kup-1, kvs-3, larp-1, lbp-4, lbp-9,
ldh-1, ldp-1, lea-1, lec-1, lec-4, lem-3, lem-4, lep-2, let-504, let-60, let-607, let-630, let-70, let-711, let-858, lev-1, lev-9, lfi-1, lgc-31, lgg-1, lgg-2, lgg-3, lgl-1, lido-13, lido-7,
lim-9, lin-10, lin-13, lin-14, lin-15B, lin-2, lin-23, lin-28, lin-35, lin-36, lin-38, lin-39, lin-40, lin-46, lin-49, lin-5, lin-53, lin-54, lin-66, lin-7, lin-9, lis-1, lit-1, lmd-1, lmd-2,
lmd-3, lmn-1, lmp-1, lmtr-3, lnp-1, lntl-1, lpd-2, lpd-6, lpd-7, lpd-9, lpr-2, lrk-1, lron-10, lron-3, lsm-1, lsm-6, lsm-7, lsy-12, lsy-13, lsy-2, ltd-1, lurp-1, maa-1, mab-10, mab-20,
mab-5, madd-2, madd-4, madf-10, madf-2, madf-8, mai-1, mai-2, mak-2, malt-1, mam-2, manf-1, mans-3, maph-1.1, marb-1, mask-1, mat-1, math-33, max-1, mbk-1, mbl-1, mboa-7, mca-3, mccc-1, mcd-1,
mce-1, mcm-2, mcm-3, mcm-4, mcm-5, mcm-7, mcp-1, mcrs-1, mctp-1, mdf-1, mdf-2, mdh-1, mdh-2, mdl-1, mdt-1.2, mdt-19, mdt-22, mdt-26, mdt-6, mec-12, mec-17, mei-1, mek-1, mek-5, mekk-3,
mel-26, mel-46, memb-1, mep-1, mes-2, mes-6, met-1, metl-1, mett-10, mev-1, mex-1, mib-1, mics-1, micu-1, mif-1, mif-3, mif-4, mig-1, mig-13, mig-17, mig-22, mig-38, mig-5, mis-12, misc-1,
mix-1, mma-1, mnk, mnk-1, mob-3, mog-3, mog-4, molo-1, mom-1, mom-5, mpdu-1, mppb-1, mpz-1, mpz-3, mpz-5, mrck-1, mre-11, mrg-1, mrp-2, mrpl-12, mrpl-15, mrpl-17, mrpl-18, mrpl-20, mrpl-23,
mrpl-28, mrpl-35, mrpl-36, mrpl-37, mrpl-40, mrpl-45, mrpl-47, mrpl-49, mrpl-55, mrpl-9, mrps-16, mrps-17, mrps-21, mrps-28, mrps-31, mrps-35, mrps-6, mrps-7, mrs-2, mrt-2, mtch-1, mtcu-2, mtm-3, mtm-5, mtss-1,
mtx-1, mup-2, mut-15, mut-16, myrf-1, mys-1, nac-3, nap-1, nape-1, nas-10, nasp-2, natc-1, nbet-1, ncbp-1, ncr-1, ncs-2, ncs-3, ndc-80, ndk-1, nduf-2.2, nduf-7, ndx-6, ned-8, nefr-1, nep-26,
nfi-1, nfx-1, nfyc-1, nhl-2, nhl-3, nhr-1, nhr-119, nhr-142, nhr-190, nhr-255, nhr-3, nhr-32, nhr-35, nhr-47, nhr-48, nhr-58, nhr-68, nhr-71, nhr-85, nhr-87, nipi-3, nlf-1, nlp-45, nmad-1, nmat-2,
nmt-1, nmtn-1, noca-1, nog-1, nol-10, nol-56, nol-58, nola-3, nos-3, npp-1, npp-12, npp-13, npp-14, npp-15, npp-18, npp-2, npp-20, npp-22, npp-24, npp-3, npp-6, npp-7, npp-8, npp-9, npr-23,
nprt-1, nra-2, nra-4, nrd-1, nrde-2, nrde-4, nrx-1, nspc-17, nspe-8, nspf-1, nstp-10, ntl-11, ntl-2.1, ntl-3, ntl-4, nucb-1, num-1, nuo-1, nuo-2, nuo-3, nurf-1, nxf-1, nxt-1, oaz-1, oga-1,
oig-5, orc-1, orc-5, ost-1, osta-2, ostf-4, otub-1, otub-2, paa-1, pab-1, pabp-2, paf-2, pafo-1, pals-22, pals-27, pan-1, panl-3, paqr-1, paqr-2, par-1, par-2, par-3, par-5, pas-2, pas-4,
pas-7, pash-1, pat-2, pat-6, pat-9, patr-1, pbrm-1, pbs-1, pbs-2, pbs-3, pcaf-1, pccb-1, pcdr-1, pcf-11, pch-2, pck-1, pck-2, pcm-1, pcmd-1, pcn-1, pcp-5, pcrg-1, pde-12, pde-2, pde-4,
pdhb-1, pdhk-2, pdi-1, pdi-2, pdi-3, pdi-6, pdl-1, pdp-1, pdr-1, pdzd-8, pek-1, pelo-1, perm-3, pes-5, pes-9, pfd-1, pfd-3, pfd-5, pfd-6, pfkb-1.2, pfn-1, pfn-2, pfs-2, pgal-1, pghm-1,
phb-1, phb-2, phf-14, phip-1, phm-2, pid-3, pif-1, pifk-1B, pig-1, pigb-1, piit-1, pinn-1, pir-1, pisy-1, pix-1, pkc-3, pld-1, plk-1, plp-2, plpp-1.2, plrg-1, pms-2, pola-1, pole-1, polh-1,
ppfr-1, ppgn-1, pph-4.1, ppk-1, ppk-3, ppm-1.A, ppm-1.G, ppm-1.H, ppm-2, pptr-2, pqbp-1.1, pqn-20, pqn-21, pqn-27, pqn-41, pqn-53, pqn-59, pqn-70, pqn-80, pqn-87, praf-3, prcc-1, prk-1, prmn-1, prmt-1,
prmt-9, pro-1, prp-19, prp-31, prp-8, prpf-4, prx-19, pry-1, psf-1, ptl-1, ptp-3, ptr-13, ptr-24, puf-12, puf-9, pus-1, pxd-1, pxf-1, pxn-1, rab-1, rab-11.1, rab-14, rab-18, rab-3, rab-39,
rab-5, rab-7, rab-8, rack-1, rad-23, rad-51, rad-54.L2, rae-1, ran-1, ran-3, ran-4, ran-5, rars-1, rbbp-5, rbc-2, rbd-1, rbf-1, rbg-1, rbg-2, rbg-3, rbm-12, rbm-25, rbm-3.1, rbm-3.2, rbm-39,
rbm-5, rbm-7, rbmx-2, rbr-2, rbx-2, rcor-1, rde-10, rde-2, rde-3, rde-4, rde-8, rec-1, reps-1, rer-1, ret-1, rfc-4, rfl-1, rfp-1, rga-1, rga-4, rga-8, rgef-1, rgs-1, rgs-4, rgs-5,
rheb-1, rib-2, ribo-1, ric-19, ric-3, rict-1, rig-1, rig-6, rme-4, rmh-2, rnf-1, rnf-121, rnp-2, rnp-6, rom-4, romo-1, rpa-2, rpb-11, rpb-12, rpb-3, rpb-4, rpb-7, rpb-8, rpl-10a, rpl-10L,
rpl-11.2, rpl-12, rpl-13, rpl-14, rpl-15, rpl-17, rpl-18, rpl-18A, rpl-19, rpl-21, rpl-22, rpl-23, rpl-23A.2, rpl-24, rpl-26, rpl-28, rpl-29, rpl-3, rpl-30, rpl-31, rpl-32, rpl-34, rpl-35, rpl-35A, rpl-36,
rpl-36A, rpl-37A, rpl-38, rpl-39, rpl-4, rpl-41.2, rpl-5, rpl-6, rpl-7, rpl-7A, rpl-8, rpl-9, rplp-0, rpn-1, rpn-11, rpn-12, rpn-2, rpn-3, rpn-5, rpn-7, rpn-8, rpn-9, rps-10, rps-11, rps-12,
rps-13, rps-14, rps-15, rps-15A, rps-17, rps-18, rps-19, rps-2, rps-20, rps-21, rps-23, rps-24, rps-25, rps-26, rps-27, rps-27A, rps-28, rps-29, rps-3, rps-3A, rps-4, rps-5, rps-6, rps-7, rps-8,
rps-9, rpsa-1, rpt-1, rpt-2, rpt-4, rpt-6, rpy-1, rrf-3, rrp-1, rsa-1, rsa-2, rsf-1, rsl-24D1, rsp-1, rsp-2, rsp-3, rsp-5, rsp-6, rsp-7, rsp-8, rsr-1, rsr-2, rund-1, ruvb-1, ruvb-2,
sam-4, sams-3, san-1, sar-1, sas-4, sas-5, sas-6, sav-1, sax-1, sax-7, sbt-1, scc-1, scc-2, sco-1, scyl-1, sdc-1, sdc-2, sdha-1, sdn-1, sdz-1, sea-2, sec-15, sec-16A.2, sec-22, sec-24.1,
sec-3, sec-5, sec-61.A, sec-61.B, sec-61.G, seip-1, sek-3, sel-10, sel-5, sel-9, selt-1.1, sep-1, serp-1.1, set-16, set-21, set-26, set-4, set-6, sftb-1, sftd-3, sgn-1, sgt-1, shc-1, shw-1, simr-1,
sin-3, sip-1, sir-2.2, ska-1, ska-3, skpt-1, slc-25A42, slc-30A9, slc-36.4, slo-2, slrp-1, sly-1, sma-9, smc-3, smc-5, smc-6, smg-1, smg-2, smg-8, smgl-2, smr-1, sms-1, sms-2, smu-1, smu-2,
sna-2, snap-1, sng-1, snn-1, snpc-3.4, snpc-4, snpn-1, snr-1, snr-2, snr-3, snr-4, snr-6, snrp-40.1, snt-2, snt-3, snt-4, snu-23, snu-66, snx-1, snx-13, soc-2, sod-1, sod-2, sop-2, sop-3,
sor-3, sorf-1, spas-1, spat-2, spc-1, spch-2, spcs-2, spd-1, spd-5, spe-17, spe-39, spe-48, spg-20, spg-7, spk-1, spn-4, spo-11, spp-10, spr-1, spr-2, spsb-1, spt-16, sqd-1, sqv-1, sqv-3,
sqv-5, sqv-6, srbc-5, srd-32, srd-4, sre-23, srh-16, srh-2, srh-269, srh-76, srh-89, sri-5, SRP54, srpa-68, srpa-72, srr-10, srz-42, ssb-1, ssl-1, ssup-72, stau-1, sti-1, stip-1, stn-1, str-12,
strm-1, stt-3, sucl-1, suco-1, suds-3, sue-1, suox-1, sup-1, sup-10, sup-17, sup-9, supr-1, sur-2, svh-2, swp-1, sws-1, swsn-1, swsn-3, swsn-4, swsn-6, swsn-9, swt-1, syd-2, syf-2, syg-1,
sym-3, sym-4, symk-1, syx-5, szy-2, szy-20, taap-1, tads-1, taf-10, taf-11.1, taf-12, taf-3, taf-4, taf-5, taf-6.2, taf-8, tag-123, tag-124, tag-18, tag-196, tag-243, tag-280, tag-281, tag-294, tag-30,
tag-322, tag-340, tag-342, tag-353, tag-65, tag-77, tam-1, tank-1, tap-1, tars-1, tasp-1, tba-2, tbb-1, tbb-2, tbc-1, tbc-11, tbc-14, tbc-18, tbc-6, tcer-1, tctn-1, tent-5, tfg-1, tftc-1, thoc-2,
thoc-5, thoc-7, tiar-1, tiar-2, tig-2, timm-17B.1, timm-23, tin-9.1, tin-9.2, tipn-1, tkt-1, tlk-1, tln-1, tlp-1, tmed-10, tmem-107, tns-1, toc-1, toca-1, tofu-1, tom-1, tomm-20, top-2, tos-1, tpp-2,
tps-1, trap-1, trap-2, trap-3, tre-1, tres-1, trm-1, trm-2A, trpp-10, trpp-9, trr-1, try-3, tsfm-1, tsp-17, tsp-7, tsp-8, ttbk-5, ttbk-7, ttc-37, ttc-4, ttc-7, ttll-4, ttn-1, ttr-17, ttr-36,
ttr-39, ttx-7, ttyh-1, tub-2, tufm-1, twf-2, twk-13, twk-17, twk-30, twk-43, twk-48, twk-5, txbp-3, txdc-9, txt-14, txt-19, tyr-3, uaf-2, uba-2, uba-5, ubc-12, ubc-21, ubc-22, ubc-25, ubc-3,
ubc-6, ubc-7, ubc-9, ubl-5, ubq-1, ubq-2, ubql-1, ubr-4, ubr-5, ubxn-1, ubxn-2, ubxn-3, ubxn-6, ucr-1, ucr-2.1, ucr-2.2, uev-1, ufd-2, ufd-3, uggt-1, ulp-2, ulp-4, umps-1, unc-1, unc-108,
unc-115, unc-14, unc-16, unc-25, unc-27, unc-29, unc-30, unc-32, unc-33, unc-36, unc-37, unc-38, unc-40, unc-43, unc-46, unc-47, unc-49, unc-50, unc-54, unc-59, unc-62, unc-69, unc-73, unc-8, unc-80,
unc-82, unc-84, unc-85, unc-89, unc-94, unc-96, usip-1, usp-14, usp-3, usp-39, utp-20, utx-1, uvs-1, vab-1, vab-10, vbh-1, vdac-1, vha-1, vha-12, vha-13, vha-14, vha-15, vha-16, vha-8, vha-9,
vhp-1, vig-1, vnut-1, vps-2, vps-24, vps-25, vps-28, vps-32.1, vps-33.1, vps-35, vps-36, vps-37, vps-4, vps-45, vps-50, vps-51, vps-52, vps-60, wapl-1, wdfy-3, wdr-23, wdr-46, wdr-48, wdr-5.3, wee-1.3,
wht-3, wip-1, wrb-1, wrm-1, wrt-3, wve-1, wwp-1, xbp-1, xbx-6, xnp-1, xpo-1, xpo-3, Y73E7A.6, Y74C10AM.1, ymel-1, zen-4, zfp-1, zfp-3, zhit-1, zig-7, zip-11, zip-2, zip-4, zip-9, zipt-11,
zipt-7.2, zipt-9, zoo-1, ztf-13, ztf-18, ztf-7, ztf-9, zwl-1, zyg-1, zyg-8, zyg-9, zyx-1, zzz-1
